Bromodomain-containing protein 3 (BRD3)
Therapeutic Target Database, clinical trial target

Gene: BRD3
Synonyms: RING3like protein; RING3L; RING3-like protein; KIAA0043
Class: Bromodomain
Function: Regulates transcription by promoting the binding of the transcription factor GATA1 to its targets. Chromatin reader that recognizes and binds hyperacetylated chromatin and plays a role in the regulation of transcription, probably by chromatin remodeling and interaction with transcription factors.

Drugs by highest clinical status
Phase 1: ABBV-744 (inhibitor)
Patented: Pyrrolo-pyrrolone derivative 1 (inhibitor); PMID26924192-Compound-104 (inhibitor); PMID26924192-Compound-102 (inhibitor); PMID26924192-Compound-103 (inhibitor); PMID26924192-Compound-105 (inhibitor)
Investigative: GW841819X (inhibitor); PMID24000170C36 (inhibitor); PMID24000170C38 (inhibitor); I-BET151 (inhibitor); XD14 (inhibitor)
